Organism: Escherichia coli K-12 MG1655
Source: iModulonDB, dataset precise278
Method: independent component analysis of an RNA expression compendium
Expression variance explained: 0.04%

Member genes:
- yafY (b0251): CP4-6 prophage; inner membrane lipoprotein YafY [Transcription]
- yagE (b0268): CP4-6 prophage; putative 2-keto-3-deoxygluconate aldolase [Amino acid transport and metabolism]
- galM (b0756): galactose-1-epimerase [Carbohydrate transport and metabolism]
- galK (b0757): galactokinase [Nucleotide transport and metabolism]
- galT (b0758): galactose-1-phosphate uridylyltransferase [Energy production and conversion]
- galE (b0759): UDP-glucose 4-epimerase [Cell wall/membrane/envelope biogenesis]
- bhsA (b1112): DUF1471 domain-containing multiple stress resistance outer membrane protein BhsA [Cell wall/membrane/envelope biogenesis]
- yciG (b1259): protein YciG
- flxA (b1566): Qin prophage; protein FlxA
- napD (b2207): NapA signal peptide-binding chaperone NapD [Inorganic ion transport and metabolism]
- yfjJ (b2626): CP4-57 prophage; protein YfjJ [Function unknown]
- galR (b2837): DNA-binding transcriptional dual regulator GalR [Transcription]
- galP (b2943): galactose:H(+) symporter [Amino acid transport and metabolism]
- ygiL (b3043): putative fimbrial protein YgiL [Cell motility]
- yhfL (b3369): DUF4223 domain-containing lipoprotein YhfL [Function unknown]
- bisC (b3551): biotin sulfoxide reductase [Energy production and conversion]
- yiaD (b3552): PF13488 family lipoprotein YiaD [Cell wall/membrane/envelope biogenesis]
- ghrB (b3553): glyoxylate reductase [Energy production and conversion]
- insK (b3558): IS150 conserved protein InsB [Replication, recombination and repair]
- glyS (b3559): glycine--tRNA ligase subunit beta [Translation, ribosomal structure and biogenesis]
- glyQ (b3560): glycine--tRNA ligase subunit alpha [Translation, ribosomal structure and biogenesis]
- wecH (b3561): O-acetyltransferase WecH [Function unknown]
- bax (b3570): putative glycoside hydrolase Bax [Function unknown]
- ysaA (b3573): putative electron transport protein YsaA [Energy production and conversion]
- plaR (b3574): DNA-binding transcriptional repressor YiaJ [Transcription]
- yiaU (b3585): putative LysR-type DNA-binding transcriptional regulator YiaU [Transcription]
- selB (b3590): selenocysteyl-tRNA-specific translation elongation factor [Translation, ribosomal structure and biogenesis]
- selA (b3591): selenocysteine synthase [Translation, ribosomal structure and biogenesis]
- yibJ (b3595): putative RHS domain-containing protein YibJ [Cell wall/membrane/envelope biogenesis]
- yibI (b3598): DUF3302 domain-containing protein YibI [Function unknown]
- yibL (b3602): DUF2810 domain-containing protein YibL [Function unknown]
- trmL (b3606): tRNA (cytidine/uridine-2'-O)-ribose methyltransferase [Translation, ribosomal structure and biogenesis]
- cysE (b3607): serine acetyltransferase [Amino acid transport and metabolism]
- gpsA (b3608): glycerol-3-phosphate dehydrogenase [Lipid transport and metabolism]
- secB (b3609): SecB chaperone [Intracellular trafficking, secretion, and vesicular transport]
- grxC (b3610): glutaredoxin 3 [Post-translational modification, protein turnover,and chaperones]
- yibN (b3611): putative sulfurtransferase YibN [Inorganic ion transport and metabolism]
- gpmM (b3612): 2,3-bisphosphoglycerate-independent phosphoglycerate mutase [Nucleotide transport and metabolism]
- envC (b3613): murein hydrolase activator EnvC [Cell cycle control, cell division, chromosome partitioning]
- yibQ (b3614): divergent polysaccharide deacetylase domain-containing protein YibQ [Function unknown]
- tdh (b3616): threonine dehydrogenase [Amino acid transport and metabolism]
- kbl (b3617): 2-amino-3-ketobutyrate CoA ligase [Coenzyme transport and metabolism]
- htrL (b3618): protein HtrL [Function unknown]
- rfaD (b3619): ADP-L-glycero-D-mannoheptose 6-epimerase [Nucleotide transport and metabolism]
- waaF (b3620): ADP-heptose--LPS heptosyltransferase 2 [Cell wall/membrane/envelope biogenesis]
- waaC (b3621): ADP-heptose:LPS heptosyltransferase 1 [Cell wall/membrane/envelope biogenesis]
- waaU (b3623): putative ADP-heptose:LPS heptosyltransferase 4 [Cell wall/membrane/envelope biogenesis]
- waaZ (b3624): lipopolysaccharide core biosynthesis protein WaaZ [Translation, ribosomal structure and biogenesis]
- waaY (b3625): lipopolysaccharide core heptose (II) kinase [Signal transduction mechanisms]
- waaJ (b3626): UDP-glucose:(glucosyl)LPS alpha-1,2-glucosyltransferase [Cell wall/membrane/envelope biogenesis]
- waaO (b3627): UDP-D-glucose:(glucosyl)LPS alpha-1,3-glucosyltransferase [Cell wall/membrane/envelope biogenesis]
- waaB (b3628): UDP-D-galactose:(glucosyl)lipopolysaccharide-1,6-D-galactosyltransferase [Cell wall/membrane/envelope biogenesis]
- waaP (b3630): lipopolysaccharide core heptose (I) kinase [Nucleotide transport and metabolism]
- waaG (b3631): lipopolysaccharide glucosyltransferase I [Cell wall/membrane/envelope biogenesis]
- waaQ (b3632): lipopolysaccharide core heptosyltransferase 3 [Cell wall/membrane/envelope biogenesis]
- waaA (b3633): KDO transferase [Cell wall/membrane/envelope biogenesis]
- coaD (b3634): pantetheine-phosphate adenylyltransferase [Nucleotide transport and metabolism]
- rpmG (b3636): 50S ribosomal subunit protein L33 [Translation, ribosomal structure and biogenesis]
- rpmB (b3637): 50S ribosomal subunit protein L28 [Translation, ribosomal structure and biogenesis]
- yicR (b3638): RadC-like JAB domain-containing protein YicR [Amino acid transport and metabolism]
- dfp (b3639): fused 4'-phosphopantothenoylcysteine decarboxylase and phosphopantothenoylcysteine synthetase [Nucleotide transport and metabolism]
- dut (b3640): deoxyuridine triphosphatase [Nucleotide transport and metabolism]
- slmA (b3641): nucleoid occlusion factor SlmA [Transcription]
- rph_1 (b3643_1) [Translation, ribosomal structure and biogenesis]
- yicC (b3644): UPF0701 family protein YicC [Function unknown]
- dinD (b3645): DNA damage-inducible protein D [Function unknown]
- ligB (b3647): DNA ligase B [Replication, recombination and repair]
- rpoZ (b3649): RNA polymerase subunit omega [Transcription]
- spoT (b3650): bifunctional (p)ppGpp synthase/hydrolase SpoT [Nucleotide transport and metabolism]
- trmH (b3651): tRNA (Gm18) 2'-O-methyltransferase [Translation, ribosomal structure and biogenesis]
- recG (b3652): ATP-dependent DNA helicase RecG [Replication, recombination and repair]
- gltS (b3653): glutamate:sodium symporter [Inorganic ion transport and metabolism]
- xanP (b3654): xanthine:H(+) symporter XanP [Nucleotide transport and metabolism]
- yicH (b3655): AsmA famly protein YicH [Cell wall/membrane/envelope biogenesis]
- yicI (b3656): alpha-D-xyloside xylohydrolase [Carbohydrate transport and metabolism]
- setC (b3659): putative arabinose exporter [Inorganic ion transport and metabolism]
- yicL (b3660): putative inner membrane protein [Amino acid transport and metabolism]
- nlpA (b3661): lipoprotein-28 [Cell wall/membrane/envelope biogenesis]
- nepI (b3662): purine ribonucleoside exporter [Amino acid transport and metabolism]
- yicN (b3663): conserved protein YicN [Function unknown]
- adiY (b4116): DNA-binding transcriptional activator AdiY [Transcription]
- icdC (b4519): protein IcdC [Energy production and conversion]
- yibT (b4554): protein YibT [Function unknown]
- yicS (b4555): uncharacterized protein YicS

iModulon: duplication-1 iModulon
Function: Large duplication of 129 genes during evolution
Category: Genomic Alterations
